prostaglandin-endoperoxide synthase activity
Homo sapiens, Gene Ontology annotations

Catalysis of the reaction: (5Z,8Z,11Z,14Z)-eicosatetraenoate + AH2 + 2 O2 = A + H2O + prostaglandin H2.

Identifier: GO:0004666
Parent terms: is a oxidoreductase activity, acting on paired donors, with incorporation or reduction of molecular oxygen
Aspect: molecular function
Evidence codes: EXP inferred from experiment; IBA biological aspect of ancestor; IDA direct assay; IEA electronic annotation

Genes annotated directly (3):
- PTGS1 (prostaglandin-endoperoxide synthase 1): enables, IDA PMID:1380156; IEA; IBA
- CTHRC1 (collagen triple helix repeat containing 1): enables, IBA
- PTGS2 (prostaglandin-endoperoxide synthase 2): enables, IDA PMID:1380156; IDA PMID:16373578; EXP PMID:22942274; EXP PMID:26859324; 6 more
